# innervation

Organism: Homo sapiens
Source: Gene Ontology annotations
Aspect: biological process
Evidence codes: IEA electronic annotation; ISS sequence or structural similarity; TAS traceable author statement

The process in which a nerve invades a tissue and makes functional synaptic connection within the tissue.

Genes annotated directly (4):
- SULF2 (sulfatase 2): involved in, ISS; IEA
- POU4F1 (POU class 4 homeobox 1): involved in, TAS PMID:17239249
- SULF1 (sulfatase 1): involved in, ISS; IEA
- ISL1 (ISL LIM homeobox 1): involved in, ISS; IEA

Genes annotated directly: involved in, IEA (5):
- GABRA5 (gamma-aminobutyric acid type A receptor subunit alpha5)
- GABRB2 (gamma-aminobutyric acid type A receptor subunit beta2)
- GABRB3 (gamma-aminobutyric acid type A receptor subunit beta3)
- PRKCG (protein kinase C gamma)
- VCAM1 (vascular cell adhesion molecule 1)

Further genes annotated to more specific terms (10):
- EDN1 (endothelin 1)
- FBXO45 (F-box protein 45)
- NTRK1 (neurotrophic receptor tyrosine kinase 1)
- NRP1 (neuropilin 1)
- ECE1 (endothelin converting enzyme 1)
- SEMA3A (semaphorin 3A)
- EDNRA (endothelin receptor type A)
- ITGA4 (integrin subunit alpha 4)
- NPTX1 (neuronal pentraxin 1)
- NPR2 (natriuretic peptide receptor 2)

Identifier: GO:0060384
Parent terms: is a multicellular organismal process; part of nerve development
Child terms with annotated genes: axonogenesis involved in innervation (9); synapse assembly involved in innervation (1)
